# rno-miR-3596c

Organism: Rattus norvegicus
Source: miRDB v6.0
Method: targets predicted by MirTarget, scored from 50 to 100; a score above 80 is most likely real

Predicted targets, score 80 to 90 (47):
Ankrd27, Ankrd34c, Arhgap12, Bcl11b, Birc3, Camta1, Capza2, Cbln4, Dagla, Dram2, Dstyk, Eif4a1, Gabra2, Gnrhr, Gon4l, Gria4, Gstcd, Hace1, Hoxd1, Itfg1, Kcnmb4, Klhl4, Lamc1, Lpgat1, Map1b,
Mgll, Mitf, Nrxn1, Pawr, Pdha1, Pds5b, Pex14, Poc5, Rb1cc1, Rfx1, Scaf8, Sec24d, Sema6d, Slc6a15, Snai1, Spock3, Tbc1d31, Tmem25, Trim59, Ube2d1, Ubl3, Zfp652

Predicted targets, score 90 to 100 (29):
Bdnf, Tshz3, Rab33a, Hivep1, Errfi1, Gabra1, Cobl, Tns3, Jup, Nup153, Cspp1, Jag1, Selenok, Med14, Rev3l, Marchf6, Thap12, Hmgb1-ps33, Papolg, Nfasc, Dcun1d4, Adss2, Klf6, Zfpm2, Zbtb2,
Cul1, Mybphl, Fkbp1a, Adrb2

Transcript models since retired from RefSeq, score 80 or more (3):
NM_001106467, NM_001013094, NM_001107027
